# pap

Organism: Homo sapiens
Source: Harmonizome dataset GeneRIF Biological Term Annotations
Set type: biological term
Association: gene-biological term associations from literature-supported statements describing functions of genes
Measurement: association by literature curation

Genes (25):
ACP3 ADORA2B BPNT2 CSF2RA EPAS1 GCNT1 HLA-DRB1 IL1B IL6 INS KLK3 LPIN1 MAPK1 MAPK3 MAPK8 MUC1 PAPOLG PLG POU4F1 REG3A REG3G SULT1B1 SULT1C2 TERC ZNF141
